# Gastric adenocarcinoma

Organism: Homo sapiens
Source: miEAA, MNDR precursor

microRNAs (9):
- hsa-mir-200a
- hsa-mir-302b
- hsa-mir-216b
- hsa-mir-373
- hsa-mir-23a
- hsa-mir-182
- hsa-mir-9-1
- hsa-mir-27a
- hsa-mir-449a
